# ChIP_KLF2_18264089

Organism: Homo sapiens
Source: Harmonizome dataset ESCAPE Omics Signatures of Genes and Proteins for Stem Cells
Set type: PubMedID
Association: gene-PubMedID associations by PubMedID of publication reporting gene signature
Measurement: association by data aggregation

Genes (100):
- AP1M1 (adaptor related protein complex 1 subunit mu 1)
- AP5M1 (adaptor related protein complex 5 subunit mu 1)
- ARL8B (ARF like GTPase 8B)
- ASCL1 (achaete-scute family bHLH transcription factor 1)
- ATG4C (autophagy related 4C cysteine peptidase)
- ATG5 (autophagy related 5)
- ATOH1 (atonal bHLH transcription factor 1)
- BHLHE40 (basic helix-loop-helix family member e40)
- BMP4 (bone morphogenetic protein 4)
- BMP7 (bone morphogenetic protein 7)
- BNIP3 (BCL2 interacting protein 3)
- CD83 (CD83 molecule)
- CDKN1A (cyclin dependent kinase inhibitor 1A)
- CNIH1 (cornichon family member 1)
- CSNK2A1 (casein kinase 2 alpha 1)
- CYLD (CYLD lysine 63 deubiquitinase)
- DENND2A (DENN domain containing 2A)
- DLGAP1 (DLG associated protein 1)
- DMRT1 (doublesex and mab-3 related transcription factor 1)
- DNAJC19 (DnaJ heat shock protein family (Hsp40) member C19)
- DNMT3A (DNA methyltransferase 3 alpha)
- DPPA3 (developmental pluripotency associated 3)
- DPYSL4 (dihydropyrimidinase like 4)
- DTNB (dystrobrevin beta)
- FOS (Fos proto-oncogene, AP-1 transcription factor subunit)
- FOXD3 (forkhead box D3)
- FOXJ2 (forkhead box J2)
- GATA2 (GATA binding protein 2)
- GJB1 (gap junction protein beta 1)
- GPR101 (G protein-coupled receptor 101)
- GSC (goosecoid homeobox)
- GSX2 (GS homeobox 2)
- HOOK2 (hook microtubule tethering protein 2)
- HOXB13 (homeobox B13)
- HOXB4 (homeobox B4)
- HOXB5 (homeobox B5)
- HOXB9 (homeobox B9)
- HOXC6 (homeobox C6)
- HOXC8 (homeobox C8)
- JARID2 (jumonji and AT-rich interaction domain containing 2)
- JUNB (JunB proto-oncogene, AP-1 transcription factor subunit)
- KANK1 (KN motif and ankyrin repeat domains 1)
- KDM5B (lysine demethylase 5B)
- KLF2 (KLF transcription factor 2)
- KLF4 (KLF transcription factor 4)
- KLF9 (KLF transcription factor 9)
- LEFTY1 (left-right determination factor 1)
- LEFTY2 (left-right determination factor 2)
- MFSD2A (MFSD2 lysolipid transporter A, lysophospholipid)
- MKRN1 (makorin ring finger protein 1)
- MSRA (methionine sulfoxide reductase A)
- MYCL (MYCL proto-oncogene, bHLH transcription factor)
- NANOG (Nanog homeobox)
- NOTCH3 (notch receptor 3)
- NRP2 (neuropilin 2)
- NXNL2 (nucleoredoxin like 2)
- OTX2 (orthodenticle homeobox 2)
- PAWR (pro-apoptotic WT1 regulator)
- PDGFRA (platelet derived growth factor receptor alpha)
- PGS1 (phosphatidylglycerophosphate synthase 1)
- PHC1 (polyhomeotic homolog 1)
- PLA2G1B (phospholipase A2 group IB)
- PPP1R12A (protein phosphatase 1 regulatory subunit 12A)
- PRDM1 (PR/SET domain 1)
- PXN (paxillin)
- PYCR2 (pyrroline-5-carboxylate reductase 2)
- RABIF (RAB interacting factor)
- RAD23B (RAD23 nucleotide excision repair protein B)
- RAD51C (RAD51 paralog C)
- RPN1 (ribophorin I)
- RPS6KA1 (ribosomal protein S6 kinase A1)
- RRP1B (ribosomal RNA processing 1B)
- RYBP (RING1 and YY1 binding protein)
- S1PR3 (sphingosine-1-phosphate receptor 3)
- SALL1 (spalt like transcription factor 1)
- SERPINA3 (serpin family A member 3)
- SIX1 (SIX homeobox 1)
- SIX4 (SIX homeobox 4)
- SLC2A3 (solute carrier family 2 member 3)
- SMARCAD1 (SNF2 related chromatin remodeling ATPase with DExD box 1)
- SNAI1 (snail family transcriptional repressor 1)
- SNCG (synuclein gamma)
- SOCS3 (suppressor of cytokine signaling 3)
- SOX18 (SRY-box transcription factor 18)
- SOX2 (SRY-box transcription factor 2)
- SP1 (Sp1 transcription factor)
- SP7 (Sp7 transcription factor)
- SRSF3 (serine and arginine rich splicing factor 3)
- STAB2 (stabilin 2)
- TCEA2 (transcription elongation factor A2)
- TCF15 (transcription factor 15)
- TEX14 (testis expressed 14, intercellular bridge forming factor)
- TFAP2C (transcription factor AP-2 gamma)
- TGIF1 (TGFB induced factor homeobox 1)
- TMED10 (transmembrane p24 trafficking protein 10)
- TPT1 (tumor protein, translationally-controlled 1)
- TRPM3 (transient receptor potential cation channel subfamily M member 3)
- UBE2V1 (ubiquitin conjugating enzyme E2 V1)
- ZIC3 (Zic family zinc finger 3)
- ZMYM3 (zinc finger MYM-type containing 3)

Study: PMID:18264089
